Organism: Homo sapiens
Source: miEAA, NPInter precursor

microRNAs (3):
- hsa-mir-1301
- hsa-mir-1296
- hsa-mir-222

microRNA set: VCP
